# HeadandNeck_Slebos06_20genes

Organism: Homo sapiens
Source: GeneSigDB
Tissue: Head and Neck Cancer
Study organism: Human
Platform: affy_U133Plus2
Source paper: PMID 16467079, Table2a1

Table 2a. Named genes from the 91 top classifiers for HPV status by Significance Analysis of Microarrays Genes with higher expression in HPV+ tumors than HPV- tumors

Genes (10):
MCM6 EHHADH RPA2 CDKN2A TAF7L SYNGR3 NR1D2 RIBC2 MYNN RFC4
